GO term: mitotic spindle midzone assembly
Species: Sus scrofa
Database: Gene Ontology annotations
Description: The cell cycle process in which the aggregation, arrangement and bonding together of a set of components forms the spindle midzone.
Identifier: GO:0051256
Synonyms: mitotic spindle midzone biogenesis; mitotic spindle midzone biosynthesis; mitotic spindle midzone formation; spindle midzone assembly involved in mitosis; spindle midzone biogenesis involved in mitosis; spindle midzone formation involved in mitosis
Parent terms: is a spindle midzone assembly; is a mitotic cell cycle process; part of mitotic spindle elongation; part of mitotic spindle assembly
Aspect: biological process
Evidence codes: IBA biological aspect of ancestor; IEA electronic annotation; ISS sequence or structural similarity

Genes annotated directly (6):
- AURKB (aurora kinase B): involved in, ISS
- KIF23 (kinesin family member 23): involved in, IBA
- KIF4A (kinesin family member 4A): involved in, IEA
- MAP10 (microtubule associated protein 10): involved in, IBA; IEA
- PRC1 (protein regulator of cytokinesis 1): involved in, IBA
- RACGAP1 (Rac GTPase activating protein 1): involved in, IBA; IEA
